Term: pancreas
Species: Sus scrofa
Database: TISSUES (Jensen lab), knowledge channel; confidence from 1 to 5
Description: A large lobulated gland of vertebrates that secretes digestive enzymes and the hormones insulin and glucagon.
Identifier: BTO:0000988
Parent terms: is a digestive gland; is a viscus
Aspect: BrendaTissueOBO

Genes annotated directly: confidence 4, UniProtKB-RC (11):
AMY2 CLPS CPA1 CPB1 DNASE1 ENTPD1 GCG KLK1 PLA2G1B SST TFF2
